Y chromosome
Drosophila melanogaster, Gene Ontology annotations

The sex chromosome present in males of species in which the male is the heterogametic sex; generally, the sex chromosome that pairs with the X chromosome in the heterogametic sex. The Y chromosome is absent from the cells of females and present in one copy in the somatic cells of males.

Identifier: GO:0000806
Parent terms: is a sex chromosome
Aspect: cellular component
Evidence codes: IDA direct assay

Genes annotated directly (1):
- TrxT (Thioredoxin T): located in, IDA PMID:14579129
